GOBP_ANTIBACTERIAL_PEPTIDE_PRODUCTION
Homo sapiens, MSigDB 2026.2.Hs, GO biological process

antibacterial peptide production

Exact source: GO:0002778

Members (6):
ELANE, KLK3, KLK5, KLK7, PGC, SPINK5
